Organism: Homo sapiens
Source: Enrichr library ARCHS4 TFs Coexp
Set type: genes whose expression correlates most with the named gene across public RNA-seq samples
Resource: http://amp.pharm.mssm.edu/archs4

Genes (299):
TUBB2B, CNTNAP5, FLRT1, ZNF585A, APC, NKX2-2, KIDINS220, HYDIN2, PRKD1, QPCT, SERINC1, CEP97, CXXC4, PEG10, RUFY3, ACAP2, CROCCP3, RP11-724O16.1, RAB9B, SPAG16, PCDHB18P, CHL1, BBS9, ZFP90, AC010900.2,
PLET1, FAM13B, TRIM60P14, KLC1, MAGED2, PCDH10, CCDC90B, PCDHAC2, HTR2A, SCG3, PLEKHB2, RP11-16E23.4, RP5-972B16.2, RPL21P43, LSAMP, COPS8, RP11-33B1.1, TXNL1, RBFOX2, DPYSL2, TTC3, DNM1L, REV3L, RPL5P13, RP3-403A15.5,
PPP1R14C, SGCE, RP11-115C21.4, RCAN2, NDUFB10P2, PSPHP1, SLC4A1AP, OPCML, CYFIP2, FAM229B, GRIN2A, KRT222, CTD-2192J16.17, TMEM237, ZNF766, GABRB3, CCDC25, BEX1, TYW1, AC092881.1, PNMA2, PALS2, PA2G4P4, PTPRN2, GLRA1,
POMT2, PPP4R4, GRIA2, RPL23AP84, DYNC2LI1, FOXD4L6, PAX6, RTN4, SSPOP, RAB33B, CTD-2262B20.1, MTMR7, PDE4D, CDC42BPA, NBEA, TENM1, NSG2, ZNF268, NEUROD1, RP11-123C21.2, NOL4, AKT3, SCAMP1, GET1, NTM,
GRIN2B, RPS3AP35, RSPRY1, PCDHA11, LRRC3B, EPS15P1, ZNF182, MAP1B, RP1-217P22.2, DNAI7, ACTL6B, TM2D3, GFM1, RP4-635E18.9, NUDT3, ANKK1, ERGIC2, ZMAT4, RRAGD, ZNF44, CACNB2, FAM13C, TNFRSF11A, LRP6, EPHA6,
TRIM9, PAM, FER, NFASC, MAPT, ZNF57, PPY2P, KCNH6, MAP2, DACH1, ANKRD12, SLC7A14, SCN3B, FOXP2, PPY, SYT11, C12orf76, RAB3GAP1, ZBTB20, ABCC9, AMPH, ANKIB1, CRMP1, UGGT2, MYO5A,
TMEM232, RP1-121G13.3, UBA6, UNC80, CEP85L, GSTA4, SUPT20H, SRRM4, BEX5, SYT5, PGAP1, RGS7, CLASP1, ZNF699, ALKBH5, KCNA2, ATP2C1, COPS7A, RP11-757G14.3, TNKS, KLF4P1, BTBD18, MTMR8, CLASP2, FZD3,
RP11-115M14.1, SDCBP, RP11-512F24.1, ISL1, FUT9, STX7, PPM1L, RP11-537I16.2, THAP12P9, SMYD4, MORF4L1, MED23, CYRIA, PTCHD4, RDH11, ARX, NCAM1, RAB2A, CDIP1, RP11-208P4.1, ANK2, CAMK2D, MISO1, CBR4, LINS1,
FXYD2, FXYD6-FXYD2, GNAI3, UBQLN2, ZKSCAN4, NBPF7P, RP11-311P8.2, PTK2, RP5-1099C19.2, EPM2AIP1, SYT4, ASB12, DIP2C-AS1, TH, ANKRD36, RPSAP33, PCLO, TOR1B, NALCN, EGR3, RP11-793H13.12, SAR1B, ETNK1, ABCC8, RALGAPA1P1,
TRIM23, LONRF2, SEPTIN3, FCF1P5, ARID1B, RAD17, SPRED3, ZPBP, ATP6V1A, RP11-546M4.1, CPEB4, BRWD1, ATP9A, RP11-111H13.1, PJA2, SLC4A10, RP11-366M4.11, RP13-33H18.1, PTPRD, TTC41P, DPYSL5, LRRC7, CSMD2, HACD3, NEK1,
SBF2, KDM3B, AKAP9, PBX1, MAGEE1, RRAGB, AHI1, GUSBP1, MYO3A, CELF4, RP11-278L15.6, TUBA1A, NTRK3, FAM234B, S1PR1, DOCK3, ABI2, KIF1B, STX19, SVOP, PPP1R9A, CDRT15P14, SLC7A2, NDUFAF1, TMEM17,
SCG5, PRKCA, INPP5F, CPEB3, GRB14, MEIS2, GSTA3, CEP170, STX12, ENTREP1, SAMD5, MINDY3, BZW2, ZBTB43, GRIA3, RALGAPA1, TAOK1, FAN1, METTL22, MKLN1, FEZ1, FRMPD4, LGALS14, FDFT1

Gene list: ZFP28 human tf ARCHS4 coexpression
